Organism: Rattus norvegicus
Source: Gene Ontology annotations
Aspect: molecular function
Evidence codes: IDA direct assay; ISO sequence orthology

Genes annotated directly (3):
- Aqp3 (aquaporin 3 (Gill blood group)): enables, IDA PMID:9733774
- Slc5a3 (solute carrier family 5 member 3): enables, ISO
- Aqp9 (aquaporin 9): enables, IDA PMID:9733774

Further genes annotated to more specific terms (7):
Slc2a13, Slc5a11, Aqp11, Aqp10, Aqp2, Aqp7, Aqp1

GO term: polyol transmembrane transporter activity
Enables the transfer of a polyol from one side of a membrane to the other. A polyol is any polyhydric alcohol.
Identifier: GO:0015166
Parent terms: is a transmembrane transporter activity
Child terms with annotated genes: myo-inositol transmembrane transporter activity (3); glycerol transmembrane transporter activity (7)
